# ZNF565 (zinc finger protein 565)

Organism: Homo sapiens
Source: ChEA3 tissue library, retina
Content: genes co-expressed with the factor in samples of this tissue

Co-expressed genes (300):
AC084219.2, SS18L1, ZNF222, ZBTB33, USP27X, ZNF146, AC006486.9, AC006449.1, AC006449.2, ZNF304, ZNF461, RANP4, LRCH2, ZNF550, C21orf91, ARMCX3, ZNF846, NPIPA7, ZNF607, ZNF260, ZNF137P, RAB28P5, LL22NC03-80A10.6, MORF4L1, ZNF227,
ZNF45, ZNF404, ELP2, ARL2-SNX15, ZNF180, ZNF664, ZNF211, ZNF823, RNFT1, ARMCX5, HMGXB4, GABPA, ZNF763, CRYZL1, CASC3, ZNF627, ZNF175, ZNF230, ZNF112, SMG8, WDR82, MIS12, AMZ2P1, CBX1, MSL1,
SYNRG, RADX, ZNF449, ST13, DCAF7, RP11-255H23.2, NKRF, CCNI, CTD-2583A14.11, RPL23AP81, DHX40, RBMX, SRRD, UBA2, TBX22, PABPC5, PAFAH1B1, ZNF134, CH17-258A22.4, ZNF558, RBBP9, RTL5, RRAGB, IREB2, RP11-242D8.2,
ZNF711, ZNF547, ZFP90, EPX, PAXBP1, DPY19L3, ZNF20, TTC3, YJEFN3, RNMT, ZNF738, IGLV5-52, GOLGA6L4, VN1R108P, SRSF6, RP11-835E18.4, HNRNPH3, ADNP, FMR1, PDCD7, NUDT11, ZNF682, WASH4P, WSB1, TSLIG3B,
ZC3H7A, RP11-15H20.8, CTPS2, AP000275.65, TMEM170A, RP11-266L9.6, ZNF417, ZNF266, SLC39A6, ZCCHC18, ZRSR2, CWC25, LTN1, SPIN3, PHF6, SPIN4, CFDP1, ZNF841, ZIK1, CARD8, SMARCE1, HNRNPA3, UBE2G1, AMER1, ENOX2,
NPIPA3, IPO5P1, TBC1D26, AF011889.5, MTND6P21, RPS6KB1, TTLL9, LMAN1, ZMAT1, TMEM185A, HEATR6, PRKAB2, ZNF778, CCDC117, ZNF77, EIF1B, ZNF567, NUDT21, EIF3L, RBM41, HSPE1P3, SCML2P2, ZNF443, ZNF154, OGT,
IST1, FAM217B, MTCYBP21, NONO, GOLGA6L9, OSTN, RSPH14, ZNF845, ZNF285BP, SCML2, POLG2, TGIF2, HSPA13, TIAL1, H1-0, DDX5, ZFP1, TOP1, RGL4, CCP110, TMSB15B, SPAG9, RP5-981L23.2, MBTPS2, ZNF182,
ZNF329, MMD, ZNF223, RPL22, ZNF551, ZNF561, MBTD1, NPIPP1, RIOK3, KIAA0753, CTC-471F3.5, SMIM17, RP11-446H18.1, METTL16, CTD-2207O23.12, KRT10-AS1, RPL7AP10, RP11-521C10.1, ZNF781, ZIC3, ZRANB2, ZNF706, RP11-420K14.3, ZNF614, RAB11FIP1P1,
COIL, CH507-9B2.4, BTG3, ZNF416, SLC25A36, ZNF57, IMPACT, ZNF708, PNPLA3, JADE3, YPEL1, ZNF397, RBM39, BLOC1S5-TXNDC5, ZNF833P, PARP16, H2BW2, ZXDB, ELAC1, MORF4L2, CBY1, HNRNPUL2, SMAD4, TRAPPC13P1, ZNF232,
TARDBP, DDX42, YWHAE, ZSCAN32, DLG3, ZNF160, UBTD2, LUC7L3, BTF3L4, PKNOX1, ZNF69, SEC63, SIAH1, PITPNB, PLCG1, ZFAND5, SLC71A1, ATG4A, SPCS2, FUS, ZNF337, CTD-2207O23.3, MEX3C, MARCHF5, SPIN1,
ZNF816-ZNF321P, DDX17, CD24, PRPF38B, USP48, SRR, SON, RPAIN, HMGB3, MAP2K4, OFD1, CLDND1, EIF4G2, DAAM1, UBE2R2, C19orf12, NUP62CL, CDK19, RNF138, RP11-258C19.4, ZNF473, RFPL3S, ZNF350, HNRNPA2B1, STX16-NPEPL1,
ZNF776, ZNF23, ZNF737, ZFP30, VN1R83P, UBE2D1, EEF1A1, NEDD4L, ZNF468, NPIPA2, RP11-697E2.6, EIF4A2, ZNF18, FBXO7, COX8C, TEX14BP, SRSF5, ZNF507, METTL4, TMSB4XP6, RNF24, SH3GLB1, TAB2, BNIP3P9, CHAMP1
